# Neonatal hypoglycemia

Organism: Homo sapiens
Source: Human Phenotype Ontology gene annotations

Genes with this phenotype in their diseases (56):
- ABCC8 (ATP binding cassette subfamily C member 8): MODY (ORPHA:552, occasional)
- AKT2 (AKT serine/threonine kinase 2): Hypoinsulinemic hypoglycemia and body hemihypertrophy (ORPHA:293964, very frequent); hypoinsulinemic hypoglycemia and body hemihypertrophy (OMIM:240900, 1/3)
- APC2 (APC regulator of Wnt signaling pathway 2): Sotos syndrome (ORPHA:821, very rare)
- APPL1 (adaptor protein, phosphotyrosine interacting with PH domain and leucine zipper 1): MODY (ORPHA:552, occasional)
- BLK (BLK proto-oncogene, Src family tyrosine kinase): MODY (ORPHA:552, occasional)
- CDKN1C (cyclin dependent kinase inhibitor 1C): Beckwith-Wiedemann syndrome (OMIM:130650)
- CEL (carboxyl ester lipase): MODY (ORPHA:552, occasional)
- CIC (capicua transcriptional repressor): intellectual developmental disorder, autosomal dominant 45 (OMIM:617600, 1/5)
- CLPB (ClpB family mitochondrial disaggregase): 3-methylglutaconic aciduria-neonatal cataract-neurologic involvement-congenital neutropenia syndrome (ORPHA:445038, occasional); 3-methylglutaconic aciduria, type VIIB (OMIM:616271, 4/14)
- COX10 (cytochrome c oxidase assembly factor heme A:farnesyltransferase COX10): mitochondrial complex IV deficiency, nuclear type 3 (OMIM:619046, 1/2)
- CYP11A1 (cytochrome P450 family 11 subfamily A member 1): 46,XY difference of sex development-adrenal insufficiency due to CYP11A1 deficiency (ORPHA:168558, very frequent); Inherited isolated adrenal insufficiency due to partial CYP11A1 deficiency (ORPHA:289548, very frequent)
- DBH (dopamine beta-hydroxylase): orthostatic hypotension 1 (OMIM:223360, 1/6)
- DNAJC19 (DnaJ heat shock protein family (Hsp40) member C19): Dilated cardiomyopathy with ataxia (ORPHA:66634, occasional)
- DOT1L (DOT1 like histone lysine methyltransferase): Nil-Deshwar neurodevelopmental syndrome (OMIM:621265, 1/9)
- EBP (EBP cholestenol delta-isomerase): X-linked dominant chondrodysplasia punctata (ORPHA:35173, occasional)
- FBP1 (fructose-bisphosphatase 1): Fructose-1,6-bisphosphatase deficiency (ORPHA:348, occasional)
- GCK (glucokinase): MODY (ORPHA:552, occasional)
- GeneID:105259599: Beckwith-Wiedemann syndrome (OMIM:130650)
- GFM2 (GTP dependent ribosome recycling factor mitochondrial GFM2): Combined oxidative phosphorylation defect type 39 (ORPHA:565624, occasional)
- GYS2 (glycogen synthase 2): glycogen storage disorder due to hepatic glycogen synthase deficiency (OMIM:240600)
- H19 (H19 imprinted maternally expressed transcript): Silver-Russell syndrome due to an imprinting defect of 11p15 (ORPHA:231140, occasional)
- HADH (hydroxyacyl-CoA dehydrogenase): Hyperinsulinism due to short chain 3-hydroxylacyl-CoA dehydrogenase deficiency (ORPHA:71212, very frequent)
- HERC1 (HECT and RLD domain containing E3 ubiquitin protein ligase family member 1): Megalencephaly-severe kyphoscoliosis-overgrowth syndrome (ORPHA:457359, occasional)
- HNF1A (HNF1 homeobox A): MODY (ORPHA:552, occasional); Hyperinsulinism due to HNF1A deficiency (ORPHA:324575, very frequent)
- HNF4A (hepatocyte nuclear factor 4 alpha): MODY (ORPHA:552, occasional); Congenital hyperinsulinism due to HNF4A deficiency (ORPHA:263455, very frequent)
- HSD3B2 (hydroxy-delta-5-steroid dehydrogenase, 3 beta- and steroid delta-isomerase 2): Congenital adrenal hyperplasia due to 3-beta-hydroxysteroid dehydrogenase deficiency (ORPHA:90791, frequent)
- HTRA2 (HtrA serine peptidase 2): 3-methylglutaconic aciduria type 8 (OMIM:617248, 1/5)
- IGF2 (insulin like growth factor 2): Silver-Russell syndrome due to an imprinting defect of 11p15 (ORPHA:231140, occasional); Beckwith-Wiedemann syndrome (OMIM:130650)
- INS (insulin): MODY (ORPHA:552, occasional)
- KCNJ11 (potassium inwardly rectifying channel subfamily J member 11): MODY (ORPHA:552, occasional); Autosomal recessive hyperinsulinism due to Kir6.2 deficiency (ORPHA:79644, occasional)
- KCNQ1 (potassium voltage-gated channel subfamily Q member 1): Beckwith-Wiedemann syndrome (OMIM:130650)
- KCNQ1OT1 (KCNQ1 opposite strand/antisense transcript 1): Beckwith-Wiedemann syndrome (OMIM:130650)
- KDM6A (lysine demethylase 6A): Kabuki syndrome 2 (OMIM:300867, 5/10)
- KLF11 (KLF transcription factor 11): MODY (ORPHA:552, occasional)
- MADD (MAP kinase activating death domain): deeah syndrome (OMIM:619004, 9/13)
- MSL3 (MSL complex subunit 3): Basilicata-Akhtar syndrome (OMIM:301032, 14/16)
- MTOR (mechanistic target of rapamycin kinase): Macrocephaly-intellectual disability-neurodevelopmental disorder-small thorax syndrome (ORPHA:457485, very rare)
- MYT1L (myelin transcription factor 1 like): MYT1L-related developmental delay-intellectual disability-obesity syndrome (ORPHA:647799, occasional)
- NEUROD1 (neuronal differentiation 1): MODY (ORPHA:552, occasional)
- NOS3 (nitric oxide synthase 3): Moyamoya Disease 8 (OMIM:621469, 1/2)
- NSD1 (nuclear receptor binding SET domain protein 1): Sotos syndrome (ORPHA:821, very rare); Sotos syndrome (OMIM:117550, 2/2)
- OTX2 (orthodenticle homeobox 2): pituitary hormone deficiency, combined, 6 (OMIM:613986, 2/2)
- PAX4 (paired box 4): MODY (ORPHA:552, occasional)
- PCK1 (phosphoenolpyruvate carboxykinase 1): Phosphoenolpyruvate carboxykinase deficiency (ORPHA:2880, occasional)
- PCK2 (phosphoenolpyruvate carboxykinase 2, mitochondrial): Phosphoenolpyruvate carboxykinase deficiency (ORPHA:2880, occasional)
- PDX1 (pancreatic and duodenal homeobox 1): MODY (ORPHA:552, occasional)
- PET100 (PET100 cytochrome c oxidase chaperone): mitochondrial complex IV deficiency, nuclear type 12 (OMIM:619055, 1/10)
- POLR1A (RNA polymerase I subunit A): leukodystrophy, hypomyelinating, 27 (OMIM:620675, 1/4)
- PRKAG2 (protein kinase AMP-activated non-catalytic subunit gamma 2): lethal congenital glycogen storage disease of heart (OMIM:261740)
- PROP1 (PROP paired-like homeobox 1): pituitary hormone deficiency, combined, 2 (OMIM:262600)
- SERAC1 (serine active site containing 1): MEGDEL syndrome (ORPHA:352328, frequent)
- SLC25A20 (solute carrier family 25 member 20): carnitine-acylcarnitine translocase deficiency (OMIM:212138, 1/1)
- TBX19 (T-box transcription factor 19): Congenital isolated ACTH deficiency (ORPHA:199296, obligate)
- WARS2 (tryptophanyl tRNA synthetase 2, mitochondrial): WARS2-related combined oxidative phosphorylation defect (ORPHA:572798, occasional)
- YARS1 (tyrosyl-tRNA synthetase 1): neurologic, endocrine, and pancreatic disease, multisystem, infantile-onset 2 (OMIM:619418, 1/1)
- ZRSR2 (zinc finger CCCH-type, RNA binding motif and serine/arginine rich 2): orofaciodigital syndrome 21 (OMIM:301132, 2/3)

Identifier: HP:0001998
Synonyms: Low blood sugar in newborn
Parent terms: is a Hypoglycemia
